GO term: regulation of dopaminergic neuron differentiation
Species: Mus musculus
Database: Gene Ontology annotations
Description: Any process that modulates the frequency, rate or extent of dopaminergic neuron differentiation.
Identifier: GO:1904338
Parent terms: is a regulation of neuron differentiation
Regulates: regulates dopaminergic neuron differentiation
Child terms with annotated genes: negative regulation of dopaminergic neuron differentiation (3); positive regulation of dopaminergic neuron differentiation (1); regulation of midbrain dopaminergic neuron differentiation (3)
Aspect: biological process
Evidence codes: IMP mutant phenotype

Genes annotated directly (1):
- Tiam1 (T cell lymphoma invasion and metastasis 1): involved in, IMP (occurs in midbrain dopaminergic neuron) PMID:23109420

Further genes annotated to more specific terms (6):
Dkk1, Gsk3b, Sfrp1, Sfrp2, Shh, Wnt3a
